# 4931406B18Rik

Organism: Mus musculus
Source: miEAA, miRTarBase mature

microRNAs (1):
- mmu-miR-875-3p
